Organism: Homo sapiens
Source: Harmonizome dataset NURSA Protein Complexes
Set type: protein complex
Association: protein-protein complex associations by identification of protein in complex recovered using IP-MS
Measurement: protein complex by immuno-precipitation followed by mass spectrometry

Genes (46):
ACTG2, ATG7, B3GLCT, C17orf75, C4B, CDC37, CDC7, CLTCL1, DDB1, DDX17, EEF1A2, EEF1G, EXOSC4, FLNA, FMNL1, GTF2I, HNRNPU, HSP90AB1, HSPA1B, HSPA2, HSPA5, HSPA6, HSPA8, KCTD3, LMNA,
LRIG1, NPM1, NUCLEOLIN, NUMA1, PCMT1, PRPF19, PYGL, RPL8, RPLP0, RUVBL1, RUVBL2, SHKBP1, TARDBP, TOP2A, TRIM21, TRIM39, TUBA3E, TUBB, TUBB2A, TUBB4B, TUBB6

Gene set: BL9121 (CDC7)
